# ARID3C (AT-rich interaction domain 3C)

Organism: Homo sapiens
Source: ChEA3 tissue library, heart
Content: genes co-expressed with the factor in samples of this tissue

Co-expressed genes (300):
GSX2, MSANTD3-TMEFF1, HSFX1, RP11-100G15.7, TMEM185A, CFC1B, PIERCE1, HNRNPA1, CCDC177, COL9A2, LIX1, HHIPL2, EPOP, NKX2-8, TEKT2, CFC1, ADAMTS12, FOXO3B, TM6SF2, CCDC183, GAD1, ABCB11, PSD2, RP11-359E7.3, LRP1B,
LRRC63, AK8, RIPPLY1, CABS1, FBN3, IHH, PASK, TVP23C-CDRT4, DMBX1, PABPC1L, EML4, BTN1A1, PTK7, HNRNPA1P11, KRT8P8, CYP26C1, PDGFRA, RANP1, VIM, CNTNAP4, WNT5A, CBS, SLC37A3, E2F3, ALG1L6P,
XKRX, SPOCK3, CRYGN, NSMCE3, RP11-1035H13.3, RP4-740C4.5, GANAB, SPINK4, OTUB2, HAUS1, KRT8P45, EEF1G, MEIS3, HAS2, SYNDIG1L, RAD21L1, GTF2IP4, STK36, KRT18P28, HOXB1, PRTG, BRINP1, PAPSS1, AMBN, CRABP2,
MAGED4B, ZFP69B, NINL, KRT8P31, RP11-771F20.1, SRC, CDH24, RPLP0, CLCN5, INSRR, CCDC74B, GGT2P, RP11-244E17.1, CRACD, HMGN2P17, APBA2, RAB19, MOK, CTPS1, ABCA4, DQX1, ART5, CDK5R1, CTD-2561J22.2, ZNF625-ZNF20,
RPL29P19, CHRNA3, HMGCR, CELSR3, HNRNPA1P20, HAPLN1, GALNT12, CHD1L, DBN1, FAR2P3, PLSCR5, ZBTB9, MACROH2A2, C14orf132, MINPP1, NUDT11, RPN2, KRT17P2, FGF10, ELAPOR2, CYTH2, ZNF214, FOXF2, ZNF740, ERHP1,
MAN2A1, SACK1H, RP11-77K12.1, ACLY, FADS2, SV2A, SNX25P1, SQLE, KRT8P22, KEL, FKBP10, RTL5, NPY, ZNF286A, NEO1, PLPP6, CLBA1, SENP3-EIF4A1, KRT18P65, GBA1LP, CDCA7, SERTM2, COL4A6, RP11-570P14.1, RELN,
STPG3, KRT18P16, CFAP119, FKBPL, DLG5, INAVA, CTSV, RPSAP12, ABL1, HNRNPA1P65, ENPP7P11, PANO1, ENC1, GPRIN1, TENM4, BCRP7, PRDX4, MAGEB3, IFT52, FAM86GP, ALDH18A1, ELOVL6, TMEM169, BRSK1, GNG13,
NIPSNAP1, KYAT3, NLGN2, MRC2, EPHB2, PHF23, SCML2, RP11-110J1.2, LYPD6B, IARS1, PRRX2, HS2ST1, GGTLC3, PRKCSH, GSTZ1, PXDN, FBLN7, EMBP1, SLC1A5, ZNF497, KRTAP21-1, GAREM2, TMEM35A, TIGD2, ZNF334,
LGR4, KRT8P35, LGR5, MRPL50P2, ZNF425, XXYLT1, RP11-231C18.3, PALS2, MEX3C, RP11-478C6.5, SLC39A6, TMSB15A, HESX1, HNRNPUP1, RHOQP1, ZBTB12, LDAH, TGFBR1, ADAMTS3, SNX32, RBM15B, LL0XNC01-240C2.1, PTPN13, PAQR8, PJVK,
ROR2, PHF13, GALNT7, KRT19, MST1P2, DBF4, NONO, C1GALT1, ZNF215, RP11-746P2.3, TUBB, RPS4XP22, RPL4, BZW1P2, NXT2, CRB2, TOB2P1, MSMO1, GPRIN2, TRIM46, IDH1, CAD, DNA2, ALG1L13P, IGFBPL1,
P3H2, RPL7AP31, DPP3P1, DDX12P, FZD7, CNN2, NXF2B, GLB1L, ARMC9, PLCH1, AMH, RP11-478C6.6, SERPINH1, ERVV-2, ERCC2, MPZL1, B4GALT4, LRRC56, CCDC138, CCNE1, PDIA3, SUMF2, BMPER, RP11-641D5.1, PCNA,
TAL2, PTPRF, OSTC, PPP4R4, POGLUT2, PPAT, TMEFF1, BCAT1, RIMBP3C, PRPH2, DSCC1, XPOT, SPHK2, ISM2, NRXN3, MPRIPP1, HAPLN4, ZNF560, TCTN3, IMPDH2, PCDHA3, GREB1L, HDGFP1, RP11-137J7.3, ACAT2
